# sarcomere organization

Organism: Danio rerio
Source: FishEnrichr library Phenotype GeneRIF
Set type: genes linked to the term through PubMed papers that mention both

Genes (12):
smyd1b, smyd1a, tfpi2, myom3, hs3st1l1, ttn.2, erbb2, smyhc1, mybpc1, myo18aa, dmd, hspb1
